microRNA set: heparin catabolic process (GO:0030211)
Species: Mus musculus
Database: miEAA, GO Annotations indirect mature

microRNAs (14):
- mmu-miR-1199-5p
- mmu-miR-136-5p
- mmu-miR-15a-5p
- mmu-miR-15b-5p
- mmu-miR-16-5p
- mmu-miR-1907
- mmu-miR-1930-5p
- mmu-miR-195a-5p
- mmu-miR-3074-5p
- mmu-miR-3093-5p
- mmu-miR-3102-3p
- mmu-miR-322-5p
- mmu-miR-3473c
- mmu-miR-497a-5p
